LU134A
Homo sapiens, Harmonizome dataset DepMap CRISPR Gene Dependency

Small Cell Lung Cancer cell line (Cancer Dependency Map)

Link: https://depmap.org/portal/cell_line/ACH-002051
Set type: cell line
Association: gene-cell line associations by sensitivity of cell line to gene knockdown
Measurement: relative cell proliferation

Genes (323):
LHX3, E2F7, CDH12, SOX3, MBL2, TP53AIP1, NYAP2, TTC23L, CCNE2, RAX2, ASCL1, FMR1NB, DUS3L, CD40LG, MYT1, CDH26, ZNF512B, ZNF169, CHD7, IFT140, INSM1, HDGFL1, CHGB, ISL1, ENTPD2,
CIMIP5, CCDC92, KCTD9, PLTP, KIAA1671, RIMOC1, H2AC1, GSN, TAGAP, PTPRR, SIRT5, WSB2, GPR153, SOX4, ARMC12, PRDM11, ERICH5, NQO2, CCDC78, C1QC, YIF1B, CD5, PAH, BOC, ZFP30,
CYSRT1, NOXA1, DGKZ, PYY, C1QTNF3, VSNL1, ZNF3, CLDN25, HEPHL1, CTAGE1, MCOLN2, TAS2R3, MZB1, ALKBH1, SMIM17, GPR174, DPRX, THBS2, SCN3B, NLRP13, CDHR1, USP26, CRY2, STXBP1, ARL11,
SPACA7, COX6A2, CXorf66, USP28, WDR86, DCUN1D5, TFF1, MCF2L2, LCE3C, GBGT1, RALGAPA1, JHY, NECTIN1, KIF27, LYPLA2, CHST1, MEGF8, GSE1, UBE2Q1, B3GNT4, FGF13, PPY, PGM5, NXPE4, OR2B2,
PLEKHH3, ANKS4B, KCNMB3, ZNF449, UCP3, SYCP2L, STOML3, GPR180, CASZ1, PDE11A, ESPN, PLXNB3, ADAMTSL1, DUSP26, CD53, SLC25A30, CCNF, ARHGEF17, ARMC3, CYP27A1, FNBP1, PHETA1, PROSER1, GRIK4, TFAP2A,
BRPF3, IFNB1, HES5, ATXN1, PIP5K1C, SLC1A3, CRYBB2, ZNF577, PRR30, TGM3, LPA, TPP1, HOXD4, ALX4, TMEM88, ERMARD, TCP11, UPK2, WIPI1, SIAH3, TM4SF5, KCTD14, SLITRK2, SPART, FBP1,
MCRIP2, IQCJ, PRR15L, DNAH5, NHERF4, TSKS, FAM89A, RIT2, CXCR5, CLEC18B, ADAMTS12, DIXDC1, XRRA1, CNTNAP3B, JAZF1, SNX30, ESR2, TLK1, SH3BGR, C1QTNF9B, TCHP, OVOL2, MKRN3, OXCT1, MEPE,
SLC22A3, HTR3A, MCEMP1, FOLH1, TMEM239, ARID3A, HNRNPA3, KCNG1, BCL2L14, OGFR, LIPJ, TYRP1, OR13H1, KLK4, IFI27, CCDC83, MBNL3, OR6X1, CFAP43, ACBD4, OCM2, MNMIP1, ESAM, SLC2A10, EPSTI1,
TGFA, TSPAN18, PIM1, PRSS50, TRIM24, CBLN3, TRIM29, OR10G9, SYT13, CCAR2, SPANXN2, CHRNA4, PIP, NPBWR1, DNAJB13, SKOR1, CYTIP, SHE, CCDC68, ASPSCR1, CALCR, C11orf71, OOEP, CLDN8, MLF1,
TRIP6, GABRE, CSTPP1, APOL2, TACR3, HSD17B3, FYN, NAT14, MAPK10, SIRAL1, TMEM45B, KSR2, RBL2, ADAMTS6, ATP1B2, IMPDH1, CKMT2, KCTD1, GRB10, LCE4A, ARFGAP2, SLC17A3, KRTAP15-1, P2RY2, APOC3,
UCP1, ZCCHC17, ADPRHL1, LMBRD2, FAM167A, VPS37C, SH3PXD2A, AKTIP, PRPS1L1, PPIC, CLRN1, KLC3, H1-6, CHRNB4, APOBEC1, SAAL1, SIRPG, LKAAEAR1, SFXN2, MYO1H, C6, CXCL17, SLX9, PDE9A, F2,
S1PR4, MIDN, FCAMR, SPINK5, ADAMTSL2, KCNJ6, SLC22A25, CBX1, ST3GAL1, MFRP, VGLL2, SLCO1C1, TCIRG1, MMP13, E2F2, C1QTNF4, CTAGE9, RNF212, TIAM2, GPRC5D, BLOC1S5, ANOS1, CNN2, KRABD5, CD3E,
PRR22, TKTL1, PTPRZ1, KIT, PSKH2, IFNA2, TP53I11, CLEC18A, DUSP29, KCTD20, CHRM3, CDA, KHK, TRPA1, GDF9, TMEM250, CEP250, IFITM10, TMEM64, HEXIM2, C3orf18, KRT25, FREY1
